hyperprolinemia type 2
Rattus norvegicus, Alliance of Genome Resources disease annotations

A hyperprolinemia that has material basis in homozygous or compound heterozygous mutation in the pyrroline-5-carboxylate dehydrogenase gene on chromosome 1p36.

Identifier: DOID:0080543
Synonyms: 1 alpha pyrroline-5-carboxylate dehydrogenase deficiency; 1-pyrroline-5-carboxylate dehydrogenase deficiency; deficiency of pyrroline-5-carboxylate reductase; HPII; hyperprolinemia type II; HYRPRO2
Parent terms: is a autosomal recessive disease; is a hyperprolinemia
Evidence codes: IEA electronic annotation

Associated genes (1):
- Aldh4a1 (aldehyde dehydrogenase 4 family, member A1): implicated via orthology, IEA based on ALDH4A1 (Hsa), Aldh4a1 (Mmu), P5cdh1 (Dme)
